Organism: Homo sapiens
Source: Harmonizome dataset PFOCR Pathway Figure Associations 2023
Set type: pathway

Genes (9):
BAD, GSK3B, MDM2, PDK1, PTEN, RHEB, RICTOR, TSC1, TSC2

Set: PMC2759177__F3
Survival signals generated by PI3K and PLD that target mTOR (Pathway Figure Optical Character Recognition, )
Study: PMC2759177
Link: https://pfocr.wikipathways.org/figures/PMC2759177__F3.html
